Organism: Canis lupus familiaris
Source: Gene Ontology annotations
Aspect: biological process
Evidence codes: IEA electronic annotation

Genes annotated directly (2):
- NUDT3 (nudix hydrolase 3): involved in, IEA
- NUDT17 (nudix hydrolase 17): involved in, IEA

Further genes annotated to more specific terms (14):
- CNOT7 (CCR4-NOT transcription complex subunit 7)
- DCP1A
- EDC3
- PATL1 (PAT1 homolog 1, processing body mRNA decay factor)
- DCPS
- NUDT12 (nudix hydrolase 12)
- NUDT16 (nudix hydrolase 16)
- DCP2
- DCP1B
- PATL2 (PAT1 homolog 2)
- EDC4
- LSM1 (LSM1 homolog, mRNA degradation associated)
- CNOT4 (CCR4-NOT transcription complex subunit 4)
- DXO

GO term: RNA decapping
Cleavage of the 5'-cap of an RNA.
Identifier: GO:0110154
Parent terms: is a RNA metabolic process
Child terms with annotated genes: NAD-cap decapping (3); mRNA methylguanosine-cap decapping (11)
